# VirusMINT

Organism: Homo sapiens
Source: Enrichr library Enrichr Libraries Most Popular Genes
Set type: genes that appear most often in gene set libraries or data types
Resource: http://amp.pharm.mssm.edu/Enrichr

Genes (186):
KPNB1, LMNA, GTF2B, TAX1BP3, SRCAP, TP53, BAK1, CCNA2, TAF4, GPS2, BRCA1, C1QBP, IRF1, RBL2, AIP, SERTAD1, PXN, PRKAR1A, PMSP, KPNA4, DNAJA3, TUBA1B, RB1, UBTF, SRPK1,
ITCH, HLA-A, PIAS1, CTBP1, RAF1, PATZ1, PIAS2, SMARCB1, H2BC10, SMARCC2, BID, SMN1, H1-0, TBP, CDK2, NPM1, PSMB6, BAG2, PURA, RABAC1, TAF1, PPP2CA, PTPN3, UBB, SET,
EZR, PIK3R1, SCRIB, YY1, CCNE1, SNW1, UBA52, BAD, JUND, NEDD4, MAPK1, RBL1, RUVBL1, PTMA, EP300, JUN, ZMYND11, UNG, SUMO1, USP7, XRCC6, DDX20, MAGI1, BCL2L11, GADD45GIP1,
HSPD1, POU5F1P3, CITED1, NAP1L1, PML, TINAGL1, RPS27A, PRKAR2B, CSNK2A2, UBE3A, PRKAR2A, KPNA1, PRKDC, TAF11, SRC, HNRNPA2B1, CDK1, E2F4, TAF6, CCNT1, H2BC7, KAT2A, H2BC6, MCM7, RPA1,
CSNK2A1, AP1B1, UBE2I, E2F3, PKN1, NUCLEOLIN, HNRNPA1, MYC, PPP2R1B, BAX, CDKN1A, SRSF1, YBX1, H2BC4, CDK9, TP73, PSMC5, SP1, HNRNPK, GOPC, SPINT2, DAXX, H2BC8, SF3B1, KAT2B,
HNRNPM, IPO5, E2F1, HCK, UBR4, POLA1, HSPA1B, HSPA8, PARP1, EIF2AK2, SMARCC1, LYN, CAD, NCALD, TYK2, PPP2R1A, MCM2, POU2F1, BTRC, H2BC5, DDB1, PKM, FBLN1, WWP2, MAN2B1,
CEBPB, KAT5, XRCC5, HDAC2, HSPA1A, TRAF2, WWP1, HDAC1, KPNA2, IKBKG, BRD4, POU5F1, STAT1, POU5F1P4, RAD50, SMN2, FYN, CEBPA, TNPO1, HAX1, CD4, KHDRBS1, LCK, RACK1, DLG1,
XRCC1, PPP1CA, SYNCRIP, RAN, E4F1, CAV1, RCN2, BTAF1, UBC, PSMD2, CREBBP
